Organism: Arabidopsis thaliana
Source: Gene Ontology annotations
Aspect: cellular component
Evidence codes: IDA direct assay

Genes annotated directly (2):
- AT3G61560 (Reticulon family protein): colocalizes with, IDA PMID:26353761
- RTNLB3 (Reticulan like protein B3): colocalizes with, IDA PMID:26353761

Further genes annotated to more specific terms (3):
- AT1G22610 (C2 calcium/lipid-binding plant phosphoribosyltransferase family protein)
- AT5G53730 (Late embryogenesis abundant (LEA) hydroxyproline-rich glycoprotein family)
- FTIP1 (C2 calcium/lipid-binding plant phosphoribosyltransferase family protein)

GO term: plasmodesmatal desmotubule
A tightly wound cylinder of membrane that is located within the plasmodesmal pore and runs the length of the plasmodesma. The desmotubule likely provides a rigid stability to plasmodesmata and confers a fixed diameter and pore size to the plasmodesmal canal, and is linked to the endoplasmic reticulum in each of the adjacent cell.
Identifier: GO:0009510
Parent terms: is a cellular anatomical structure; part of endoplasmic reticulum; part of plasma membrane; part of plasmodesma
Child terms with annotated genes: plasmodesmatal endoplasmic reticulum (3)
